# spondyloepimetaphyseal dysplasia, Missouri type

Organism: Xenopus laevis
Source: Alliance of Genome Resources disease annotations
Evidence codes: IEA electronic annotation

A spondyloepimetaphyseal dysplasia that has material basis in mutations in the MMP13 gene which results in a pear-shaped vertebrae, abnormal metaphyseal changes, and genu varum deformities.

Associated genes (1):
- mmp13.S (matrix metallopeptidase 13 S homeolog): implicated via orthology, IEA based on MMP13 (Hsa)

Identifier: DOID:0080030
Synonyms: SEMD, Missouri type
Parent terms: is a autosomal dominant disease; is a spondyloepimetaphyseal dysplasia
